Relations of Homo sapiens SNORD42A in curated interaction databases, through Pathway Commons

SNORD42A interacts with RIGI (BioGRID) [PMID 32513696].